CCHCR1
Homo sapiens, Harmonizome dataset Pathway Commons Protein-Protein Interactions

coiled-coil alpha-helical rod protein 1.  (NCBI Entrez Gene Database, 54535)

Link: http://www.ncbi.nlm.nih.gov/gene/54535
Set type: interacting protein
Association: protein-protein associations from low-throughput or high-throughput protein-protein interaction data
Measurement: association by data aggregation

Genes (8):
IKBKG, NRF1, POLD2, POLR2C, PRKCG, STAR, TRAF4, UBC
